Organism: Mus musculus
Source: Gene Ontology annotations
Aspect: biological process
Evidence codes: IEA electronic annotation; IEP expression pattern; IMP mutant phenotype; ISO sequence orthology

Genes annotated directly (10):
- Ar (androgen receptor): involved in, ISO; IEA
- Dmrt1 (doublesex and mab-3 related transcription factor 1): involved in, IMP PMID:11040213; IMP PMID:20007774; IMP PMID:20951351
- Dmrt3 (doublesex and mab-3 related transcription factor 3): acts upstream of or within, IMP PMID:17803355
- Fkbp4 (FK506 binding protein 4): acts upstream of or within, IMP PMID:15831525
- Mir144 (microRNA 144): acts upstream of or within, IEP PMID:23946534
- Mir184 (microRNA 184): acts upstream of or within, IEP PMID:23946534
- Mir193a (microRNA 193a): acts upstream of or within, IEP PMID:23946534
- Mir202 (microRNA 202): acts upstream of or within, IEP PMID:23946534
- Mir455 (microRNA 455): acts upstream of or within, IEP PMID:23946534 | involved in, IEA
- Six4 (sine oculis-related homeobox 4): involved in, IMP PMID:23987514

Further genes annotated to more specific terms (191):
Ace, Acvr2a, Adam18, Adam1a, Adam1b, Adam2, Adam20, Adam21, Adam24, Adam25, Adam26a, Adam26b, Adam29, Adam3, Adam32, Adam34l, Adam39, Adam5, Adam6b, Adgrg1, Adrm1, Ago4, Ahsg, Akap9, Amh,
Amhr2, Arid4a, Arid4b, Arid5b, Asb1, Aspm, Atn1, Atrx, Axdnd1, Bax, Bcl2, Bcl2l1, Bcl2l11, Bcl2l2, Bik, Bmp5, Bmp6, Bmpr1a, Bok, Brip1, Cbl, Ccnd1, Ccno, Cd2ap, Cited2,
Col9a3, Crkl, Csmd1, Cst3, Ctnna1, Ctnnb1, Ctsl, Dhcr24, Dhh, Dnaaf11, Dnaaf3, Eif2s2, Ercc1, Esr1, Esr2, Fanca, Fance, Fer, Fgf10, Fgf8, Fgf9, Flna, Fndc3a, Fshb, Fshr,
Gata1, Gata3, Gata4, Gata6, Gfra1, Gja1, Gm17266, Gmnc, Greb1l, Hmga2, Hmgb2, Hoxa10, Hoxa11, Hoxa13, Hoxa9, Hoxd13, Hsd17b4, Icam1, Ing2, Inha, Inhba, Inhbb, Insl3, Insl6, Insr,
Jmjd1c, Kdm5a, Kdr, Kif18a, Kit, Kitl, Klhl10, Lgr4, Lhcgr, Lhfpl2, Lhx9, Lrp2, Mamld1, Map7, Mcidas, Mettl13, Mmp14, Msh2, Ncoa1, Nhlh2, Nkx2-1, Nkx3-1, Nr0b1, Nr3c1, Nr5a1,
Nr5a2, Ntrk1, Nup210l, Nupr1, Odad3, Patz1, Pdgfra, Plekha1, Prdx4, Prps1, Rab13, Rad21l, Rara, Rbp4, Rec8, Ren1, Rhobtb3, Rnase10, Rxfp2, Safb2, Scaper, Scx, Sf1, Sfrp1, Sfrp2,
Sgms1, Sgpl1, Shh, Smad4, Smad5, Smad9, Sox2, Sox3, Sox8, Sox9, Spata2, Spink2, Srd5a1, Srd5a2, Sry, Star, Stat5a, Stat5b, Sycp2, Tbc1d20, Tbx3, Tcf21, Tesc, Tex11, Tex15,
Tex19.1, Tex19.2, Tfap2c, Tgfb2, Tgfbr1, Tlr9, Tmf1, Tsx, Ubb, Wdr48, Wnt2b, Wnt4, Wnt5a, Wnt9b, Wt1, Ybx3

GO term: male sex differentiation
The establishment of the sex of a male organism by physical differentiation.
Identifier: GO:0046661
Parent terms: is a sex differentiation; part of multicellular organism development
Child terms with annotated genes: Mullerian duct regression (4); male genitalia development (22); development of animal secondary male sexual characteristics (3); development of primary male sexual characteristics (172); male anatomical structure morphogenesis (5)
